Organism: Saccharomyces cerevisiae S288C
Source: Gene Ontology annotations
Aspect: molecular function
Evidence codes: EXP inferred from experiment; IDA direct assay; IEA electronic annotation; ISS sequence or structural similarity; RCA reviewed computational analysis

Genes annotated directly (2):
- HSU1 (cystathionine gamma-synthase): enables, IDA PMID:36455053; IEA; ISS
- MET17: enables, IDA PMID:36455053; EXP PMID:4609980; EXP PMID:4947307; EXP PMID:7765825; 6 more

GO term: O-acetylhomoserine aminocarboxypropyltransferase activity
Catalysis of the reaction: O-acetyl-L-homoserine + methanethiol = L-methionine + acetate. Also reacts with other thiols and H2S, producing homocysteine or thioethers.
Identifier: GO:0003961
Synonyms: L-methionine anabolism, direct, from O-acetyl-L-homoserine; L-methionine biosynthetic process, direct, from O-acetyl-L-homoserine; L-methionine formation, direct, from O-acetyl-L-homoserine; L-methionine synthesis, direct, from O-acetyl-L-homoserine; methionine biosynthetic process, direct, from O-acetyl-L-homoserine; O-acetylhomoserine (thiol)-lyase activity
Parent terms: is a transferase activity, transferring alkyl or aryl (other than methyl) groups
Child terms with annotated genes: O-acetylhomoserine sulfhydrylase activity (2)
